Organism: Bos taurus
Source: Gene Ontology annotations
Aspect: biological process
Evidence codes: IBA biological aspect of ancestor; IEA electronic annotation

Genes annotated directly (2):
- ALKBH1 (alkB homolog 1, histone H2A dioxygenase): involved in, IEA
- NAT10 (N-acetyltransferase 10): involved in, IBA

Further genes annotated to more specific terms (1):
- NSUN3 (NOP2/Sun RNA methyltransferase 3)

GO term: tRNA wobble cytosine modification
The process in which a cytosine at position 34 of a tRNA is post-transcriptionally modified. The wobble nucleoside of the tRNA sequence  (position 34) corresponds to the first position of the anticodon.
Identifier: GO:0002101
Parent terms: is a tRNA wobble base modification
Child terms with annotated genes: tRNA wobble base cytosine methylation (1)
